myosin VII complex
Rattus norvegicus, Gene Ontology annotations

A myosin complex containing a dimer of class VII myosin heavy chains and associated light chains. Myosin VII (240 kDa) is predicted to be a dimeric molecule with 5 IQ motifs and a tail region with a short stretch of coiled coil followed by two myosin-tail homology (MyTH4) domains, two talin-binding (FERM) domains and an SH3-domain.

Identifier: GO:0031477
Parent terms: is a unconventional myosin complex
Aspect: cellular component
Evidence codes: IDA direct assay

Genes annotated directly (1):
- Myo7a (myosin VIIA): part of, IDA PMID:12466270
